Phenotype: memory
Species: Danio rerio
Database: ZFIN single-gene phenotypes, by affected structure or process
Description: The activities involved in the mental information processing system that receives (registers), modifies, stores, and retrieves informational stimuli. The main stages involved in the formation and retrieval of memory are encoding (processing of received information by acquisition), storage (building a permanent record of received information as a result of consolidation) and retrieval (calling back the stored information and use it in a suitable way to execute a given task).
Identifier: GO:0007613
Parent terms: is a learning or memory
Child terms with annotated genes: short-term memory (2)
Aspect: biological process

Genes whose perturbation gives this phenotype (4):
- nf1a (neurofibromin 1a): (decreased process quality) nf1a<p301/p301> ZDB-PUB-140903-9
- nf1b (neurofibromin 1b): (decreased process quality) nf1b<p303/p303> ZDB-PUB-140903-9
- per1b (period circadian clock 1b): (decreased process quality) per1b<sus001Tg/sus001Tg> ZDB-PUB-150213-3
- prnprs3 (prion protein, related sequence 3): (process quality) prnprs3<ua5001/ua5001> (AB) ZDB-PUB-180124-3

Further genes annotated to more specific terms (2):
- dnmt3aa (DNA methyltransferase 3 alpha a)
- dnmt3ab (DNA methyltransferase 3 alpha b)
